Disease: Yoon-Bellen neurodevelopmental syndrome
Species: Homo sapiens
Database: GenCC gene-disease validity submissions
Identifier: MONDO:0859221

Genes (1):
- OGDHL (oxoglutarate dehydrogenase L): moderate (autosomal recessive, Ambry Genetics); limited (autosomal recessive, Ambry Genetics); strong (autosomal recessive, Labcorp Genetics (formerly Invitae)) PMID:34800363; strong (autosomal recessive, PanelApp Australia) PMID:34800363
